microRNA set: chromocenter (GO:0010369)
Species: Mus musculus
Database: miEAA, GO Annotations indirect mature

microRNAs (37):
- mmu-miR-362-5p
- mmu-miR-758-3p
- mmu-miR-344d-3p
- mmu-let-7b-5p
- mmu-miR-410-3p
- mmu-miR-453
- mmu-miR-301b-3p
- mmu-miR-324-3p
- mmu-miR-3065-5p
- mmu-miR-136-5p
- mmu-miR-466c-3p
- mmu-miR-1192
- mmu-miR-466b-3p
- mmu-miR-466a-3p
- mmu-miR-7b-5p
- mmu-miR-541-5p
- mmu-miR-466l-3p
- mmu-miR-742-3p
- mmu-miR-204-5p
- mmu-miR-466e-3p
- mmu-miR-5101
- mmu-miR-466d-3p
- mmu-miR-495-3p
- mmu-miR-149-5p
- mmu-miR-26a-5p
- mmu-miR-340-5p
- mmu-miR-467g
- mmu-miR-34b-5p
- mmu-miR-297b-3p
- mmu-miR-466o-3p
- mmu-miR-466m-3p
- mmu-miR-223-3p
- mmu-miR-3066-5p
- mmu-miR-344e-3p
- mmu-miR-1b-5p
- mmu-miR-466p-3p
- mmu-miR-24-3p
